Gene list: regulation of autophagy (GO:0010506)
Species: Caenorhabditis elegans
Database: WormEnrichr library Coexpression Predicted GO Biological Process 2018
Set type: genes predicted for the term from their co-expression with genes already linked to it

Genes (87):
- aap-1 (SH2 domain-containing protein)
- adm-4 (Disintegrin and metalloproteinase domain-containing protein 17 homolog)
- akt-1 (Serine/threonine-protein kinase akt-1)
- ape-1 (Apoptotic enhancer 1 protein)
- aph-1 (Gamma-secretase subunit aph-1)
- apr-1 (Adenomatous polyposis coli protein;Adenomatous polyposis coli protein-related protein 1)
- bath-42 (BTB and MATH domain-containing protein 42)
- C55B6.1 (Carbohydrate kinase FGGY C-terminal domain-containing protein;Glycerol kinase)
- capg-2 (CAP-G condensin subunit)
- chn-1 (E3 ubiquitin-protein ligase CHIP)
- chup-1 (Cholesterol uptake protein 1)
- cic-1 (Cyclin-C)
- cku-70 (Ku domain-containing protein)
- cpna-3 (VWFA domain-containing protein)
- crml-1 (CARMIL pleckstrin homology domain-containing protein)
- ctf-8 (Ctf8)
- dcap-2 (m7GpppN-mRNA hydrolase dcap-2)
- ddx-17 (RNA helicase)
- edc-3 (DFDF domain-containing protein)
- egrh-1 (Early growth response factor homolog 1)
- eif-2A (Eukaryotic translation initiation factor 2A)
- eri-1 (3'-5' exonuclease eri-1)
- F13H10.3 (Amino acid transporter transmembrane domain-containing protein;Sodium-coupled neutral amino acid transporter 9 homolog)
- fbxl-2 (F-box domain-containing protein)
- gld-3 (Defective in germ line development protein 3)
- gon-4 (GON-4-like protein)
- hmp-2 (Armadillo/beta-catenin-like repeat protein;Beta-catenin-like protein hmp-2)
- ify-1 (Securin-like protein)
- ikke-1 (Inhibitor of nuclear factor kappa-B kinase epsilon subunit homolog 1)
- imp-1 (IntraMembrane Protease (IMPAS) family)
- imp-3 (IntraMembrane Protease (IMPAS) family)
- ipla-2 (Intracellular phospholipase A2)
- lag-1 (Suppressor of hairless protein homolog)
- lem-3 (Ankyrin repeat and LEM domain-containing protein 1 homolog)
- let-92 (Serine/threonine-protein phosphatase 2A catalytic subunit)
- lmn-1 (Lamin-1)
- mcm-4 (DNA replication licensing factor mcm-4)
- mcm-7 (DNA replication licensing factor MCM7)
- mec-15 (F-box/WD repeat-containing protein mec-15)
- meg-2 (Protein meg-2)
- meg-3 (uncharacterized protein)
- meg-4 (J domain-containing protein)
- mel-26 (Protein maternal effect lethal 26;Protein roadkill)
- mes-1 (Protein mes-1)
- mett-10 (U6 small nuclear RNA (adenine-(43)-N(6))-methyltransferase)
- mig-5 (Segment polarity protein dishevelled homolog mig-5)
- mtm-3 (Phosphatidylinositol-3,5-bisphosphate 3-phosphatase MTMR3)
- nfyc-1 (Nuclear transcription factor Y subunit nfyc-1)
- npp-22 (Nucleoporin ndc-1)
- npr-17 (putative G-protein coupled receptor C06G4.5)
- pafo-1 (RNA polymerase II-associated factor 1 homolog)
- panl-2 (PolyA-specific ribonuclease subunit panl-2)
- patr-1 (Protein PAT1 homolog 1)
- pigv-1 (GPI mannosyltransferase pigv-1)
- piki-1 (Phosphatidylinositol 3-kinase piki-1)
- pink-1 (Serine/threonine-protein kinase pink-1, mitochondrial)
- pir-2 (TYR_PHOSPHATASE_2 domain-containing protein;putative tyrosine-protein phosphatase pir-2)
- ppk-3 (1-phosphatidylinositol-3-phosphate 5-kinase)
- rbg-1 (Rab3 GTPase-activating protein catalytic subunit)
- riok-3 (Serine/threonine-protein kinase RIO3)
- rme-4 (UDENN domain-containing protein)
- rme-6 (Receptor-mediated endocytosis protein 6)
- row-1 (C2H2-type domain-containing protein)
- rsa-1 (Serine/threonine-protein phosphatase 2A regulatory subunit rsa-1)
- scrm-1 (Phospholipid scramblase)
- snpc-1.1 (snRNA-activating protein complex subunit 1)
- snx-27 (Sorting nexin-27)
- spn-4 (RRM domain-containing protein)
- sur-2 (Mediator of RNA polymerase II transcription subunit 23)
- sws-1 (SWIM-type domain-containing protein)
- T16G12.6 (Exportin-T)
- tbg-1 (Tubulin gamma chain)
- tbp-1 (TATA-box-binding protein)
- tlk-1 (Protein kinase domain-containing protein;Serine/threonine-protein kinase tousled-like 1)
- tra-2 (Sex-determining transformer protein 2)
- tut-2 (Cytoplasmic tRNA 2-thiolation protein 2)
- ubq-1 (Ubiquitin-related)
- usp-46 (Ubiquitin carboxyl-terminal hydrolase 46)
- usp28 (USP domain-containing protein;putative ubiquitin carboxyl-terminal hydrolase K02C4.3)
- vps-41 (Vacuolar protein sorting-associated protein 41 homolog)
- Y34B4A.2 (UV radiation resistance-associated gene protein-like)
- Y55F3AM.9 (Ubiquitin carboxyl-terminal hydrolase)
- Y73B6BL.29 (tRNA pseudouridine synthase)
- zfp-2 (Zinc finger protein zfp-2)
- zif-1 (Zinc finger-interacting factor 1)
- ZK524.4 (SNF-related serine/threonine-protein kinase)
- ztf-3 (C2H2-type domain-containing protein)
